Chorioretinal atrophy progressive bifocal
Homo sapiens, Enrichr library Rare Diseases GeneRIF ARCHS4 Predictions

Set type: genes associated with a disease
Resource: https://www.ncbi.nlm.nih.gov/gene/about-generif

Genes (200):
ABCA4, ABCC9, AC004980.7, ACBD4, ACP2, ACP4, ACTL11P, ACVRL1, ADAP2, AJM1, ANTKMT, ARHGAP1, ARHGDIA, ASAH1, B3GALT4, BGN, BMP1, BRICD5, C11orf91, C11orf96, C1R, CA5A, CALCRL, CBFA2T2, CCDC24,
CCDC3, CCDC57, CD63, CFAP410, CIMAP1A, CIMAP1B, COX18, COX20, CPQ, CSNK1D, CSPG4P11, CTD-2521M24.13, DBP, DENND2B, DEPP1, DMPK, DNAAF8, DNAH17, DNASE1L2, DOHH, E4F1, EDNRA, EFEMP2, EGFLAM, EMCN,
ENG, EPAS1, EYS, FAAHP1, FAM131A, FDPSP8, FOXD4L3, FOXD4L4, FOXS1, FREY1, FSCN2, FZR1, GBA1, GGCX, GGT5, GLMP, GNAT1, GNB3, GNS, GPR179, GPR4, GPX3, GSN, GSTO2, GSTT1,
HEXA, HEXIM1, HEYL, HIGD1B, HSD17B1P1, HTRA1, IFFO1, IGFBP7, IL17C, IL3RA, IMPG1, ITGA1, ITIH5, JCAD, JMJD8, KAZALD1, KCNE4, KCNJ8, KCNV2, KIAA1614, KRT87P, LAMA4, LENEP, LHX3, LRMDA,
LRRC24, LRRC32, MAP3K12, MC1R, MCAM, MCCD1, MCOLN1, MCRIP2, METRN, MFRP, MLST8, MRNIP, MSH4, MSLNL, MYCN, NPC2, NQO2, NRL, NTN3, OGFOD1P1, OR6L2P, P2RY11, PANO1, PCARE, PDC,
PDE6H, PDGFRB, PDZD2, PECAM1, PEX39, PGBD5, PLAC9, PLCH2, PLXDC1, PRELP, PRSS53, PTGER1, PTPRB, RAB11FIP3, RASL12, RBP3, RCE1, RCVRN, RD3, RECQL4, RGR, RGS5, RHOJ, RLBP1, RNF224,
RNF225, RORB, RP11-216N14.7, RP11-69H7.2, RPE65, RRAS, RTEL1-TNFRSF6B, RXFP4, RXRG, SCAND2P, SCTR, SELENOM, SEMA5A, SERPINF1, SGSH, SIDT2, SIGLEC11, SLC1A7, SLC27A1, SLC33A2, SLC38A10, SLC68A1, SLCO2A1, SMPD1, SPARC,
SPSB2, SSC5D, ST3GAL2, SUMF1, TAS1R3, TEX2, TIE1, TIGD5, TLCD2, TMC5, TNS2, TRIM41, TSPAN31, TSPAN4, USH2A, VPS53, WFIKKN1, XIAP, ZNF276, ZNF324, ZNF446, ZNF629, ZNF646, ZNF79, ZSWIM4
